# osteogenesis imperfecta type 19

Organism: Rattus norvegicus
Source: Rat Genome Database disease ontology annotations
Evidence codes: ISO sequence orthology

An osteogenesis imperfecta characterized by prenatal fractures and generalized osteopenia, with severe short stature in adulthood, variable scoliosis and pectal deformity, and marked anterior angulation of the tibia that has material basis in hemizygous mutation in MBTPS2 on chromosome Xp22.12.

Genes annotated directly (1):
- Mbtps2 (membrane-bound transcription factor peptidase, site 2): ISO from OMIM; ISO from ClinVar PMID:25741868

Identifier: DOID:0111847
Synonyms: OI19; osteogenesis imperfecta type XIX
Parent terms: is a X-linked recessive disease; is a osteogenesis imperfecta
